Organism: Canis lupus familiaris
Source: Gene Ontology annotations
Aspect: biological process
Further genes annotated only to more specific terms: 617
Evidence codes: IBA biological aspect of ancestor; IEA electronic annotation; ISS sequence or structural similarity

Genes annotated directly (1):
- RHAG (Rh associated glycoprotein): involved in, IEA; ISS

Genes annotated directly: involved in, IEA (504):
PANX2, SLC46A3, SLC18A2, SLC9C2, SV2C, SLC30A2, ATP13A3, LOC100683471, ABCG2, MFSD8, SLC25A4, ATP6V0E1, A0A8I3Q5C3, SLC26A9, SLC16A11, FLVCR1, SLC22A12, ABCA13, LOC119868825, SLC67A2, SLC39A14, SLC9A2, CALHM1, SLC19A2, SLC19A1,
SLC45A3, A0A8I3MI75, A0A8I3PSX8, VDAC3, SLC2A12, ABCA4, TPC3, CNGA3, SLC25A22, KCND2, TRPV6, SV2A, GJA5, CNGA4, LOC119866316, A0A8I3PKJ5, CACNA1G, ABCA5, SLC17A5, HCN3, KCNA5, ALDH3A2, LOC100687078, LOC102152873, KCNF1,
SLC5A10, SLC41A3, SLC24A3, SLC17A7, SLCO1B2, KCNH7, SCN2A, C7, SLC25A29, KCNMA1, TRPM4, SLCO4A1, SLC18B1, SLC25A31, KCNA6, SLC7A2, GJC1, SLC35F2, ABCC4, CACNA1A, FLVCR2, SLC25A21, SLC12A2, SLC25A30, TRPV4,
CNNM4, LOC486765, C9, AQP4, SLC43A2, ABCA9, SLC4A5, SLC13A2, SLC51B, CATSPER4, SLC16A9, SLC16A2, SLC7A9, SLC45A4, C8G, CACNA1H, SLC25A16, GJB3, SLC16A3, SLC16A6, GJA8, TRPM1, SLC25A12, KCNH1, SLC24A2,
CNNM3, SLC16A14, BOK, SLC24A5, SLC23A1, ATP13A2, SLCO5A1, SPNS2, GSDMD, SLC39A6, KCNB1, SCN11A, SLC24A1, C8A, GJB1, LOC490131, CLCN6, SLC5A2, KCNG3, CACNA1C, SLC5A1, MCL1, SLC25A36, SLC37A3, NALCN,
SCN10A, HTR3B, CLCNK, SLC8B1, KCNQ5, SLC25A27, KCNH6, SLC43A1, SLC39A2, SLC44A1, SCN4A, LOC119866851, ABCD3, SLC16A7, LOC482987, SLC22A23, SLC25A26, SLC25A45, ABCA6, LOC119866415, SLC9A4, SLCO2B1, TPCN2, SLC19A4, SLC39A7,
SLC17A8, KCNS3, UCP1, CACNA1D, GJB7, TOMM40L, CATSPER2, KCNQ4, SLC2A1, SLC26A2, RYR1, SLC44A4, CLCN5, ABCG1, SLC60A2, SLC35F6, CACNA1I, SLC33A2, SLCO1A2, TRPV5, SLCO4C1, SCN3A, SLC30A1, PANX3, LOC119866315,
AQP11, CLDN17, SLC15A2, SLC26A4, MFSD2A, SCN5A, SFXN1, SLC39A12, SLCO2A1, GPR155, SLC25A1, SLC49A3, ABCB10, HVCN1, AQP6, CYBRD1, CNNM2, SLC5A3, CLCN7, SLC24A4, PKD2, ABCB1, AQP9, TPCN1, KCNG1,
TMEM184A, SLC35B1, SLC39A9, BCL2, SLC37A2, LOC100686261, SLC22A31, KCND3, SLC22A5, SLC22A15, SLCO3A1, SLC25A23, TRPM2, AQP12, SLC9A8, CNGB3, SLC7A7, SLC9C1, SLC16A8, TRPC5, SCN7A, SLC39A13, SLC5A5, SLC25A41, SLC12A1,
GJA3, LOC486151, VDAC2, SLC39A8, CATSPER3, SLC7A8, SLC12A3, SLC51A, ABCC1, SLC7A10, KCNS1, SLC9A9, SLC39A5, SLC37A4, ABCC12, MFSD1, GJD2, KCNA10, SLC30A4, ABCA16, TMEM266, CACNA1S, KCNH5, ABCD2, TRPC4,
SLC26A10, CLCN4, SLC17A9, HCN1, ATP13A5, LOC119869278, SLC16A5, A0A8I3NLF3, KCNU1, ITPR2, SLC39A3, BCL2A1, GJC3, LOC606856, GJB2, KCNS2, KCNA3, SLC23A2, SLC7A4, SLC22A17, SLC10A7, CLCN1, SLC12A5, CFTR, SLC2A10,
SLC22A16, SFXN2, SLC7A1, SLC2A8, SLC25A43, SLC5A9, ABCA12, ABCA1, ABCA17, SLC12A7, SLC25A44, CACNA1E, ATP13A1, SLC2A4, SLC35B4, SLC4A10, SLC15A4, LOC100686848, CLCN2, A0A8I3P3R2, ABCA15, SLC18A1, ABCA3, AQP2, BCL2L2,
KCNH2, SLC17A6, SLC30A5, SLC16A4, KCNC1, SLC25A39, SLC25A13, SLC7A14, SLC12A4, KCND1, SLC26A1, SLC40A1, AQP1, RYR2, SLCO1C1, KCNQ3, KCNAB1, SLC26A3, SLC13A1, OCA2, BAX, ABCD4, SLC22A14, UCP2, DISP1,
SLC4A1, KCNC4, SLC47A2, SLC15A1, A0A8I3PLU2, A0A8I3P4N5, CNGB1, SLC8A1, SLC5A11, SLC7A5, SLC30A9, SLC7A6, SLC12A9, TRPA1, CNNM1, KCNV1, SLC5A8, SLCO6A1, KCNV2, SLC8A3, RALBP1, SFXN3, SLC35F1, CNGA1, ITPR3,
CYB561A3, SVOPL, SLC25A6, A0A8I3RPF5, CYB561D2, SLC2A11, SLC16A10, SLC7A11, KCNH3, SLC9A7, UCP3, SLC9A5, ABCB4, CALHM3, HCN2, A0A8I3NQG0, CELSR3, SLC12A8, AQP7, SLC26A5, GJC2, SLC2A9, KCNA2, LRRC8B, KCNA4,
BAK1, SLC5A7, SLC13A3, CNGA2, RYR3, ABCC9, SLC39A10, HTR3A, ABCA8, LRP6, SLC39A4, KCNQ1, SLC25A19, SLC39A11, SLC71A2, GJB4, SLC35B3, GSDME, CACNA1B, SLC25A17, SFXN4, LRRC8D, KCNC2, SLC17A3, GJE1,
KCNB2, SLC37A1, SLC4A2, BEST1, SCN9A, SLC30A10, AQP3, AQP10, KCNC3, A0A8I3PBP9, CATSPER1, LOC102152234, A0A8I3S0H9, KCNA7, SLC25A14, ABCD1, SLC25A40, SLC30A8, SLC25A11, ATP13A4, SCN1A, LOC607647, LOC100686518, SPNS1, SVOP,
SLC25A42, ATP8B1, SLC45A1, SLC12A6, LOC489640, SLC2A2, SLC25A18, A0A8I3NFJ8, SLC67A1, SLC9A6, CYB561D1, HCN4, TMEM184C, SLC9A3, SFXN5, SLC9A1, GJB6, CALHM6, SLC26A8, SLC29A4, SLC16A12, ABCA7, KCNQ2, GJA9, SLC22A13,
AQP8, SLC8A2, VDAC1, SCN8A, GJB5, SLC39A1, DISP2, SV2B, GJA4, PKD2L1, SLC30A7, TRPM3, SLC9D1, SLC25A24, SLC43A3, ITPR1, GJA10, KCNH4, SLC71A1, KCNA1, SLC2A3, C8B, SLC25A5, SLC25A47, SLC75A1,
SLC5A6, CACNA1F, SLC30A3, MPV17, SLC25A48, SLC26A7, A0A8I3PP02, TRPM5, HTR3E, SLC5A12, MIP, CLCN3, SLC17A1, KCNH8, SLC5A4, TRPV2, LRRC8C, A0A8I3NVZ4, SLC17A4, KCNG4, ABCA14, GJA1, LOC482707, A0A8I3S379, SLC26A11,
SLC18A3, TOMM40, SLC16A13, LOC119866314

Genes annotated directly: involved in, IBA; IEA (9):
- SLC4A4 (solute carrier family 4 member 4)
- SLC4A11 (solute carrier family 4 member 11)
- SLC4A7 (solute carrier family 4 member 7)
- SLC4A9 (solute carrier family 4 member 9)
- ABCG8 (ATP binding cassette subfamily G member 8)
- ABCG4 (ATP binding cassette subfamily G member 4)
- SLC4A3 (solute carrier family 4 member 3)
- ABCG5 (ATP binding cassette subfamily G member 5)
- SLC4A8 (solute carrier family 4 member 8)

Genes annotated directly: involved in, IEA; IBA (40):
- ABCB11 (ATP binding cassette subfamily B member 11)
- ABCB5 (ATP binding cassette subfamily B member 5)
- ABCB6 (ATP binding cassette subfamily B member 6)
- ABCB7 (ATP binding cassette subfamily B member 7)
- ABCB8 (ATP binding cassette subfamily B member 8)
- ABCB9 (ATP binding cassette subfamily B member 9)
- ABCC10 (ATP binding cassette subfamily C member 10)
- ABCC11 (ATP binding cassette subfamily C member 11)
- ABCC13 (ATP binding cassette subfamily C member 13)
- ABCC2 (ATP binding cassette subfamily C member 2)
- ABCC3 (ATP binding cassette subfamily C member 3)
- ABCC5 (ATP binding cassette subfamily C member 5)
- ABCC6 (ATP binding cassette subfamily C member 6)
- ABCC8 (ATP binding cassette subfamily C member 8)
- LOC476047 (solute carrier family 22 member 9)
- LOC612036 (solute carrier family 22 member 20-like)
- LOC612044 (solute carrier family 22 member 20)
- SLC13A4 (solute carrier family 13 member 4)
- SLC13A5 (solute carrier family 13 member 5)
- SLC15A5 (solute carrier family 15 member 5)
- SLC22A1 (solute carrier family 22 member 1)
- SLC22A10 (solute carrier family 22 member 10)
- SLC22A11 (solute carrier family 22 member 11)
- SLC22A2 (solute carrier family 22 member 2)
- SLC22A3 (solute carrier family 22 member 3)
- SLC22A6 (solute carrier family 22 member 6)
- SLC22A8 (solute carrier family 22 member 8)
- SLC25A32 (solute carrier family 25 member 32)
- SLC2A13 (solute carrier family 2 member 13)
- SLC2A6 (solute carrier family 2 member 6)
- SLC35B2 (solute carrier family 35 member B2)
- SLC44A2 (solute carrier family 44 member 2)
- SLC44A3 (solute carrier family 44 member 3)
- SLC44A5 (solute carrier family 44 member 5)
- SLC46A1 (solute carrier family 46 member 1)
- SLC46A2 (solute carrier family 46 member 2)
- SLC47A1 (solute carrier family 47 member 1)
- SLC9B1 (solute carrier family 9 member B1)
- SLC9B2 (solute carrier family 9 member B2)
- TAP2 (transporter 2, ATP binding cassette subfamily B member)

Genes annotated directly: involved in, IBA (7):
SLC35A4 SLC35A3 SLC35E1 SLC35D3 LOC610803 SLC35E2 MFSD2B

GO term: transmembrane transport
The process in which a solute is transported across a lipid bilayer, from one side of a membrane to the other.
Identifier: GO:0055085
Synonyms: membrane transport
Parent terms: is a transport; is a cellular process
Child terms with annotated genes: amino acid transmembrane transport (91); xenobiotic transmembrane transport (8); nitrate transmembrane transport (3); nucleotide-sugar transmembrane transport (14); polyol transmembrane transport (9); carbohydrate transmembrane transport (37); monoatomic ion transmembrane transport (749); vacuolar transmembrane transport (5); carbon dioxide transmembrane transport (4); phosphate ion transmembrane transport (13); borate transmembrane transport (1); vitamin transmembrane transport (16); oligopeptide transmembrane transport (14); RNA import into mitochondrion (5); alkanesulfonate transmembrane transport (3); sodium-independent organic anion transport (10); azole transmembrane transport (13); xenobiotic export from cell (7); cytosol to endoplasmic reticulum transport (2); protein transmembrane transport (61); urea transmembrane transport (7); ammonium transmembrane transport (7); methylammonium transmembrane transport (2); purine-containing compound transmembrane transport (28); pyrimidine-containing compound transmembrane transport (16); hydrogen peroxide transmembrane transport (4); plasma membrane selenite transport (1); import across plasma membrane (135); export across plasma membrane (40); cytosol to Golgi apparatus transport (4); nucleoside transmembrane transport (8); nucleotide transmembrane transport (22); S-adenosyl-L-methionine transmembrane transport (1); polyamine transmembrane transport (8); sulfate transmembrane transport (15); carnitine transmembrane transport (4); O-acyl-L-carnitine transmembrane transport (2); carboxylic acid transmembrane transport (111); mitochondrial transmembrane transport (47)
